# MRPL42

Organism: Homo sapiens
Source: Enrichr library huMAP
Set type: proteins that physically interact with the named protein or belong to its complex
Resource: http://proteincomplexes.org/

Genes (44):
- GADD45GIP1 (GADD45G interacting protein 1)
- MRPL1 (mitochondrial ribosomal protein L1)
- MRPL10 (mitochondrial ribosomal protein L10)
- MRPL12 (mitochondrial ribosomal protein L12)
- MRPL13 (mitochondrial ribosomal protein L13)
- MRPL14 (mitochondrial ribosomal protein L14)
- MRPL15 (mitochondrial ribosomal protein L15)
- MRPL16 (mitochondrial ribosomal protein L16)
- MRPL17 (mitochondrial ribosomal protein L17)
- MRPL18 (mitochondrial ribosomal protein L18)
- MRPL19 (mitochondrial ribosomal protein L19)
- MRPL2 (mitochondrial ribosomal protein L2)
- MRPL20 (mitochondrial ribosomal protein L20)
- MRPL21 (mitochondrial ribosomal protein L21)
- MRPL22 (mitochondrial ribosomal protein L22)
- MRPL23 (mitochondrial ribosomal protein L23)
- MRPL24 (mitochondrial ribosomal protein L24)
- MRPL27 (mitochondrial ribosomal protein L27)
- MRPL28 (mitochondrial ribosomal protein L28)
- MRPL3 (mitochondrial ribosomal protein L3)
- MRPL30 (mitochondrial ribosomal protein L30)
- MRPL32 (mitochondrial ribosomal protein L32)
- MRPL33 (mitochondrial ribosomal protein L33)
- MRPL34 (mitochondrial ribosomal protein L34)
- MRPL35 (mitochondrial ribosomal protein L35)
- MRPL37 (mitochondrial ribosomal protein L37)
- MRPL38 (mitochondrial ribosomal protein L38)
- MRPL39 (mitochondrial ribosomal protein L39)
- MRPL4 (mitochondrial ribosomal protein L4)
- MRPL40 (mitochondrial ribosomal protein L40)
- MRPL41 (mitochondrial ribosomal protein L41)
- MRPL43 (mitochondrial ribosomal protein L43)
- MRPL44 (mitochondrial ribosomal protein L44)
- MRPL46 (mitochondrial ribosomal protein L46)
- MRPL47 (mitochondrial ribosomal protein L47)
- MRPL48 (mitochondrial ribosomal protein L48)
- MRPL50 (mitochondrial ribosomal protein L50)
- MRPL51 (mitochondrial ribosomal protein L51)
- MRPL53 (mitochondrial ribosomal protein L53)
- MRPL54 (mitochondrial ribosomal protein L54)
- MRPL57 (mitochondrial ribosomal protein L57)
- MRPL58 (mitochondrial ribosomal protein L58)
- MRPL9 (mitochondrial ribosomal protein L9)
- MRPS18A (mitochondrial ribosomal protein S18A)
